Organism: Mus musculus
Source: MSigDB 2026.2.Mm, Mammalian Phenotype Ontology

Members (12):
B4gat1, Chn1, Crppa, Dcc, Epha4, Npr2, Nrp2, Ntn1, Runx3, Tenm4, Uchl1, Unc5c

Gene list: MP_ABNORMAL_SPINAL_CORD_DORSAL_COLUMN_MORPHOLOGY
any structural anomaly of the wedge-shaped fiber bundle of white matter in the dorsomedial side of the spinal cord that is made up of the fasciculus gracilis and fasciculus cuneatus; it is part of the ascending posterior column-medial lemniscus pathway that is important for well-localized fine touch and conscious proprioception
Exact source: MP:0009677
